Set: MP_ABSENT_STARTLE_REFLEX
Species: Mus musculus
Database: MSigDB 2026.2.Mm, Mammalian Phenotype Ontology
Description: failure to respond to variable stimuli, often auditory; usually measured by amplitude of whole body flinch
Exact source: MP:0006359

Members (25):
Abhd12, Abl2, Casp3, Cdh23, Cldn9, Clic5, Elmod1, Fos, Fzd4, Gfi1, Gpsm2, Grxcr1, Kcne1, Kcnj10, Lrrc4, Myo7a, Ntng2, Otog, Pcdh15, Pou3f4, S1pr2, Scarb2, Slc12a2, Slc17a8, Tomt
